Organism: Rattus norvegicus
Source: miEAA, GO Annotations indirect mature

microRNAs (3):
rno-miR-107-3p, rno-miR-206-3p, rno-miR-433-3p

microRNA set: positive regulation of hormone biosynthetic process (GO:0046886)
